superficial stratum of p3ZL
Mus musculus, Enrichr library Allen Brain Atlas

Set type: genes expressed above or below the brain average in a brain structure
Resource: http://www.brain-map.org/

Up-regulated or higher (301):
Pnpla1, Serpinb2, Trit1, Atm, Vcl, Lss, Zfc3h1, Bok, Tm7sf3, Or1j1, Rnf168, Cyb5r4, Scin, Il17re, Il7, Pstpip2, Gnpnat1, Fyn, Alg8, Sra1, Manea, Fem1c, Apol6, Cd14, Ap1s3,
Inpp1, Nup37, Ptpn4, Or2t1, C3ORF18, Slamf1, Ogfrl1, Slc9a1, Raver2, Atp1a4, Tent4b, Tcf7l2, Rab37, Ero1b, Rasl11a, OR7C2, Abhd16b, Cpa3, Themis, Rbp2, Slc12a2, Khdc4, Otulinl, Vipr2, Fhdc1,
Spata4, C18ORF8, Smad6, Cnksr3, Cdc14b, Rerg, Sap18, Ezr, Nudt7, Nars2, Omd, Bmper, Ppp4r4, Sult1c2, Pspn, Setd7, Pou4f3, Socs6, P2rx7, Dlat, Csrp1, Rgs16, Lefty2, Ttc36, Extl3,
Shisal1, Pef1, F2r, Prss35, ZNF623, Mgat4a, Mgat4c, Rrs1, Mrps34, As3mt, Il7r, Trim65, Thyn1, Mrpl1, Grik4, Tbc1d7, Ddx25, Sh3d19, Ern2, Akap13, Trp73, C19ORF52, Slc44a5, Ush2a, Tab2,
Slc23a1, Arl1, Rabgap1l, Rap1b, Wfdc2, Gbe1, Osr2, CHST6, ZNF616, Tanc1, Pkp2, Plekha7, Tent5d, She, Arpc5, Tesmin, Vav1, Kcns3, Nup35, Isl1, Antxrl, Mark4, Ramp3, Usp26, Rrp9,
Pdlim5, Gale, Nhlrc2, Zfat, Lnx1, Secisbp2l, Tafa4, Rnf182, Ccnd2, Casz1, Tdrd5, Trps1, Fgfr1op2, C16ORF92, Mageb18, Wrn, Itga1, Chchd5, Creb5, Npy2r, Acsl3, Ptprg, Nek1, Adarb1, Orai2,
Kbtbd2, Pheta2, Nme4, Inpp4b, Cacnb2, Wdr36, Ppard, Vegfc, TMEM110-MUSTN1, Golga2, Tnfaip8l3, Npas4, Gpx1, Rora, Thpo, Rtp2, Frzb, Iqch, Gpr12, Lrrc38, Hr, Arhgef26, Fam163a, Adarb2, Ulbp1,
Samd5, Iah1, Adamts15, Brf2, Ak4, Ascc2, Plekhg1, Glrx2, Pakap, Cog4, Thsd4, Atl3, Krt27, Rasgrp4, Fryl, Sh3bp5, Tmprss3, Pir, Unc5c, Ckap4, Cpne4, Spz1, Aldh6a1, Stard9, Zxdc,
Plch1, Fkbp10, Far2, Adora1, Traip, Gabra5, Cdk1, Igfals, Trim33, Crim1, Syt9, Glp2r, Cdkn1b, Lef1, Foxn2, Grm1, Gjc1, Slitrk6, Cfap70, Cyp11a1, Cdc14a, Vangl1, Scarb1, Sema6a, Hsd17b12,
Cetn1, LHFP, Pnliprp2, Tagap, Surf6, Palld, Eml3, Ccbe1, TAS2R4, Pde7b, Lats2, Kcnj13, Crybb3, Naglu, Gabrd, Irf6, Borcs5, Coq8a, Itih2, Slc45a1, KIAA0247, Mindy3, Sap30bp, Irag1, Fign,
Crls1, Tex12, Galnt6, Irf2, Clpx, Pgm5, Sptlc2, Ercc3, Slc10a3, Tnnt1, Nectin3, Polr2g, Taf7l, Cecr2, Ppfibp1, Tbc1d1, CXORF65, P2rx1, Camk1d, Lancl3, Slc16a8, Ppp1r3g, Nrp1, Adgrf5, Kpna3,
Ptchd3, Megf11, Telo2, Gzma, Uhrf2, Vav3, Tcn2, Abhd12b, Lrrtm1, Grsf1, Mcat, Col22a1, Olfml1, Sipa1l3, Ptpn3, Aif1, Mageb5, Tprg1, Ctrc, S100g, Vegfa, Adamts19, Acsl4, Wdr5, Prkcd,
St7

Down-regulated or lower (300):
Grp, Abcc12, Abhd11, Acrbp, Actbl2, Adam33, Adcy7, Adcyap1, Adora3, Ahctf1, Angptl3, Ankfn1, Aplf, Apoc2, Aqp2, Arvcf, Asb15, Asb4, Atoh1, Avpr1a, Bbox1, Bean1, Bex3, Bmp10, Bpi,
Brca1, Brd3, Bsdc1, C11ORF73, C17ORF74, C1ORF52, C2ORF42, C3ORF58, C3ORF67, Cabp4, Camsap3, Casp14, Casp3, Catsper3, Ccdc15, Ccdc180, Ccl11, Ccl17, Ccne2, Cd180, Cd274, Cd300ld, Cd300lg, Cd79b, Cd80,
Cdc50b, Cdk15, Cdk2ap1, Cdkn1a, Cftr, Chaf1b, Chpt1, Chsy3, Cimap1c, Cimip2b, Cldn12, Cldn4, Cntn5, Col2a1, Cpa4, Cpne3, Cpsf2, Crh, Cst7, Cxcl3, Cxcr2, Cyb5d1, Cyp1a1, Dach1, Dact2,
Ddit4l, Dkk4, Dll4, Dmbx1, Dmtf1, Dnaaf5, Dnajb13, Doc2a, Dppa4, Dpysl5, Drc3, Dtx1, DYNLT1, Ebf2, Elf3, Epo, Epyc, ERVFRD-1, Esyt3, F2rl2, Fam124b, FAM205A, Fam76a, Fastkd5, Fbxl4,
Fgf23, Fig4, Fosl1, Ftcd, Ftmt, Fxyd5, Gabrq, Garnl3, Gata3, Gdf3, Gdpd3, Ghr, Gimap8, Gnai3, Gng4, Golga4, Golga5, Got1l1, Gp1bb, Gpr85, Gpx5, Grb7, Grem1, Grm2, Gsta3,
Gtse1, Hck, Herc4, Hes7, Hesx1, Hexim2, Hnmt, Hoxa3, Hoxb6, Hoxc11, Hoxc6, Hspa13, Ift172, Impdh1, Irx3, Isg15, Isg20, Itga10, Itga2b, Jund, Kcnh8, Kcnj8, Kcnmb1, Kctd8, Kdelr2,
KIAA1462, Klf7, Klhl1, Klhl14, Klkb1, Krt75, Lair1, Letm2, LGALS9B, Lgsn, Lin28b, Lrrc4b, Lsm10, Lsm12, Mapk12, Marchf4, Masp2, Mettl14, MGC50722, Mia2, Mmp7, Mob1a, Mospd1, Mrpl19, Mvk,
Myh7, Myo10, Myo15a, Ndufb4, Nfkb2, Nmb, Nme5, Nog, Nsun3, Nt5dc1, Nuak1, Nudcd2, Nudt16, Olfm2, Oprm1, Otx1, Pak4, Pamr1, Patl1, Patz1, Pcsk9, Pdgfd, Pdyn, Phox2a, Pik3ap1,
Pjvk, Pla2g4a, Plac8, Plcb3, Pld2, Plp2, Pmepa1, Pnlip, Rpa2, Ppih, Ppl, Prokr2, Prop1, Prpsap2, Ptch1, Ptcra, Ptf1a, Pudp, Pym1, Rabif, Rfc3, Rgma, Rgs10, Rpap1, Rpl3l,
Rubcnl, Scamp3, Scn2a, Sh2b2, Sh2d1b1, Sigirr, Slc19a2, Slc1a6, Slc25a24, Slc26a8, Slc30a1, Slc35b2, Slc5a1, Slc7a6os, Slpi, Smpdl3a, Socs3, Sorcs1, Sowahb, Sox5, Spaca3, Spag11b, Spata9, Specc1l, Spsb2,
Stambpl1, Stk11ip, Styxl1, SULT1C3, Susd2, Susd3, Syn3, Syt4, Tacr3, Tapbp, Tcerg1l, Tcf21, Timp1, Tmco5a, Tmem117, Tmem132d, Tmem209, Tmem239, Tmprss11f, Tnni3, Tpbg, Trim56, Tshz2, Tspan32, Tspan6,
Ttc7, Txndc17, Tyms, Ubash3a, Ube2l6, Ubqln2, Uggt2, Usp50, Vars1, Vezf1, Vill, Vpreb3, Wdfy4, Wdr46, Xirp1, Xirp2, Yars2, Zc3hc1, Zfand2a, Zfp598, Zfp661, Zfp82, Zfp879, Zmpste24, ZNF566
